# Progressive sclerosis of skull base

Organism: Homo sapiens
Source: Human Phenotype Ontology gene annotations

Progressively increasing bone density of the skull base without significant changes in bony contour.

Genes with this phenotype in their diseases (1):
- PTDSS1 (phosphatidylserine synthase 1): Lenz-Majewski hyperostotic dwarfism (OMIM:151050)

Identifier: HP:0005477
Parent terms: is a Sclerosis of skull base
